Organism: Homo sapiens
Source: Enrichr library ARCHS4 TFs Coexp
Set type: genes whose expression correlates most with the named gene across public RNA-seq samples
Resource: http://amp.pharm.mssm.edu/archs4

Genes (299):
ABCA3, ABCC5, AC004938.5, ADAM15, AGR3, AGRN, AKT1, AKT1S1, AL022397.1, ALDH3B1, ALDH3B2, AMER1, AMY1C, ANKRD11, ANKRD30A, AP3D1, APBB3, AQP3, ARHGAP39, ARHGAP40, ARHGAP8, ARMCX1, ASIC1, ATN1, ATP2C2,
ATP8A2P1, B4GALNT4, B4GALT2, BAHD1, BCAM, BCAS3, BICDL2, C11orf16, C1orf87, C3orf18, C8orf82, CACNB3, CACNG6, CAMSAP3, CAPS, CARD14, CASKIN2, CASTOR3P, CASZ1, CCDC17, CCDC170, CCDC190, CCDC78, CCNP, CD164L2,
CDC42BPB, CDC42BPG, CDH1, CDHR3, CDS1, CELSR1, CENPB, CEP170B, CFAP157, CFAP43, CFAP65, CFAP73, CFAP90, CHRNA1, CIBAR2, CIMIP1, CIMIP2B, CLDN3, CLDN4, CLIC6, CLUH, CLXN, CNKSR1, CNOT12, CPSF1,
CRACR2B, CRIP2, CROCC, CSNK1E, CUEDC1, CUL9, CXCL17, CYB561, CYP2B7P, CYP2F1, CYP2J2, CYP4B1, DCDC2B, DDR1, DGCR2, DLEC1, DMAC1P1, DMPK, DNAAF1, DNAAF8, DNAH2, DNAH3, DNAH5, DNAI2, DRC4,
DUS1L, DUSP16, DUSP26, DVL3, ECI1, EFEMP2, ELMO3, EMP2, EPN3, EPS8L1, EPS8L2, ERBB3, ESR1, ESRP2, EVPL, EXOG, FAAP100, FAM216B, FASN, FKBP1B, FOXA1, FOXJ1, GAA, GADD45G, GALNT13,
GAS2L2, GATA3, GLIS2, GREB1, GRHL2, GRIN2D, HDGF, HID1, HMX3, HOXC13, HS3ST6, HSF4, HSPB1, IDUA, IER5L, IFITM10, IFT140, IL17RC, INHBB, INPPL1, IQANK1, IRX2, IRX5, JAG2, JMJD8,
JPT2, JUP, KATNIP, KDM4B, KIF12, KIFC2, KLHL17, KRR1P1, KRT19, LAMA5, LDLRAD1, LGI2, LLGL2, LMX1B, LRRC10B, LRRC45, LRRC46, LTBR, LZTS2, MAN1A2, MAP3K6, MAPK15, MAST2, MBTPS1, MLPH,
MROH6, MS4A8, MSRB2, MT-ND6, MTA1, MUC1, MXD4, MYL6B, MYO1C, NDUFAB1P1, NEXN, NFIC, NHERF2, NHSL3, NOTCH3, NPDC1, NTF3, NUDT16L1, NUMA1, OBSL1, ODAD1, P2RY2, PAK4, PALM, PIEZO1,
PILRB, PKP3, PLCG1, PLEKHN1, PLEKHS1, PLPPR3, PLXNA3, PLXNB1, PLXNB2, PPDPF, PPP1R13B, PPP1R16A, PPRC1, PROM2, PRRC2C, PRSS22, PTPRF, PTPRU, RAB11FIP3, RABL6, RGL2, RHBDF1, RHOV, RHPN1, ROBO3,
RP11-295K3.1, RP11-467J12.4, RP11-543B16.1, RPL12P20, RPS26P21, RSPH1, RTN4RL1, SACK1H, SAPCD2, SCGB1A1, SCGB3A1, SCRIB, SEC16A, SEMA3F, SGSM2, SH3GLB2, SIX5, SLC22A23, SLC25A10, SLC25A29, SLC27A4, SLC2A4RG, SLC52A2, SLC9A1, SLPI,
SLX9, SLX9P1, SMARCA4, SNAPC4, SNTN, SPAG17, SPATA18, SPATA20, SPDEF, SPEF1, SPP2, SREBF1, SRPK3, SSH3, STARD10, SYT12, SYTL2, TACSTD2, TBC1D9B, TEAD3, TEKT1, TELO2, TFAP2A, TFAP2B, TJP3,
TMC4, TMEM184A, TMEM190, TNRC18, TOP3A, TPCN2, TPPP3, TRAPPC12, TSC2, TUBB4B, UAP1L1, UBXN10, ULK1, USP43, VTCN1, WDR38, WFDC6, XBP1, ZNF205, ZNF219, ZNF318, ZNF512B, ZNF768, ZNF865

Gene list: IRX3 human tf ARCHS4 coexpression
